Organism: Caenorhabditis elegans
Source: WormBase phenotype annotations

Genes whose perturbation gives this phenotype (18):
- cnc-9 (CaeNaCin (Caenorhabditis bacteriocin)): (RNAi) WBPaper00028883
- F56A4.3 (GST N-terminal domain-containing protein): (RNAi) WBPaper00028883; (RNAi) WBPaper00031473
- gst-1 (Glutathione S-transferase P): (RNAi) WBPaper00028883
- gst-10 (Glutathione S-transferase P 10;glutathione transferase): (RNAi) WBPaper00028883; (RNAi) WBPaper00031473
- gst-13 (glutathione transferase): (RNAi) WBPaper00028883
- gst-14 (glutathione transferase): (RNAi) WBPaper00028883
- gst-15 (glutathione transferase): (RNAi) WBPaper00028883
- gst-17 (glutathione transferase): (RNAi) WBPaper00028883
- gst-18 (glutathione transferase): (RNAi) WBPaper00028883
- gst-24 (glutathione transferase): (RNAi) WBPaper00028883
- gst-3 (Glutathione S-transferase 3): (RNAi) WBPaper00028883
- gst-38 (glutathione transferase): (RNAi) WBPaper00028883
- gst-41 (glutathione transferase): (RNAi) WBPaper00028883
- gst-5 (glutathione transferase;putative glutathione S-transferase 5): (RNAi) WBPaper00028883
- gst-6 (putative glutathione S-transferase 6): (RNAi) WBPaper00028883
- gst-7 (putative glutathione S-transferase 7): (RNAi) WBPaper00028883
- gst-8 (putative glutathione S-transferase 8): (RNAi) WBPaper00028883
- K08F4.12 (Ovule protein): (RNAi) WBPaper00028883

Phenotype: organism electrophilic stress hypersensitive
Animals respond to compounds that elicit electrophilic stress at a lower concentration or a shorter exposure compared to control animals.
Identifier: WBPhenotype:0001634
Parent terms: is a organism stress response variant
